Organism: Homo sapiens
Source: KEA3, ARCHS4.coexp library
Content: genes co-expressed with the kinase across public RNA-seq samples

Co-expressed genes (300):
SLC6A7, LMTK3, FAM157A, ADAM11, ADCY1, CAMKK1, PSD3, LILRB3, GDI1, LRRC4, STMN3, DMTN, GAS7, PPP2R2C, EPB41L1, KCNT1, FAIM2, SCAMP5, CLIP3, DOCK3, HCK, KCNQ5, ADGRB2, NCDN, RAPGEF4,
TMEM59L, CDK5R2, CREG2, TEF, SMAP2, B3GAT1, MYO1F, LILRA1, KCNC1, RTN3, KCNQ2, GCA, DCLK1, SLC12A5, CSF2RB, PROK2, VAMP2, SNCB, CAMK2N1, CA11, IQSEC1, FGR, SCN1B, FAM131B, GNAO1,
TUBB4A, VASP, ABTB1, KIF5A, FPR1, RPH3A, TMEM151B, ATP1A3, TTBK1, MPPED1, TECPR2, ZBTB18, LYNX1, ANK2, DLGAP1, ARF3, SPTBN4, PRKACB, NYAP1, DNM1, LRRC25, BRSK2, UNC5A, PACSIN1, CXCR2,
IGSF8, PPP3CB, GLT1D1, PNMA3, CADM2, TNK2, GABBR2, TPPP, SNAP91, JPH4, RIMS4, CACNG3, ATG16L2, BSN, CPLX2, SYP, APBB1, STX1B, ASPNAT, KCNJ4, GABBR1, NAPB, ITPK1, FCGR3B, CABP1,
ZER1, SYN2, RAB11FIP4, PPFIA4, RAB3A, TLR8, LILRA2, STXBP1, NMNAT2, MTURN, KCNA1, OPCML, MNDA, CPLX1, GABRD, PPP3R1, GALNT9, YWHAH, CLCN4, DLG4, FFAR2, SMIM43, SHC3, NCF1C, SYN1,
MGAT3, PPP1R9B, NPTX1, PTK2B, FMNL1, NCF1, OLFM1, FRMPD4, KCNAB2, CAMKK2, GRIN2A, KIF5C, SIRPB1, GRIN1, MAPK8IP2, CNTNAP1, ADGRE3, PITPNM3, PPFIA3, NGEF, SEPTIN3, DNAJB2, PANX2, ARHGAP26, FBXO41,
RBFOX3, DDN, CAMKV, APOBR, ARRB2, LGI3, RASGRF1, YPEL3, PIP5K1C, NFAM1, FBXL16, NCF1B, TNFRSF10C, GRK2, PHYHIP, KIAA1549L, ADAM22, BRSK1, PSD, IQSEC3, CEND1, RNF112, SLC17A7, EFHD2, KCNA2,
ABR, NCS1, CFP, WAS, ANKRD24, MAPT, GPR158, SNPH, YWHAG, ZNF365, PRRT2, DIRAS2, DGKZ, ATP2B3, JPH3, SYNGR1, ZDHHC18, CHRM1, SCN8A, SMIM10L2A, SLC6A17, DNAJC6, LMTK1, AK5, SECTM1,
SV2A, MMP25, CDK5R1, UNC13A, FRAT2, SH3GL2, SV2B, ADGRG3, CAMK1D, SIRPB2, IQSEC2, RIMS3, PRKCG, ENO2, NDRG4, FAM163B, CAMK2B, KBTBD11, CHN1, SLC45A4, SYT1, SIGLEC5, FPR2, GPR162, GALNT17,
TMEM151A, CBX7, ADGRL1, MGAT5B, PIANP, IDS, DIRAS1, CACNG7, PRKCB, MAPK8IP3, PREPL, MAP1A, ADAM23, SULT4A1, ATXN7L3, NRXN2, CEACAM3, CAMTA2, NPTXR, KCNS1, RASSF2, MYO5A, ATP2B2, TMOD2, NSF,
VSNL1, CADM3, NADK, CLSTN3, CALM1, PDZD4, GABRG2, RBFOX1, MAPRE3, SCN2A, CSF3R, LINGO1, RASGRP4, CHD5, SLC8A2, AGAP2, CALM3, KCNJ9, NAP1L2, NRGN, RAB6B, KIF3C, SPI1, PHF24, KIF1A,
HPCAL4, MXD1, CLSTN1, KCNH3, P2RY13, CXCR1, PNMA8B, PI4KA, KNDC1, KIAA0513, SCN2B, RUNDC3A, VNN2, MBP, SCN4B, WASF1, SNAP25, PRKCZ, SIRPA, CAMK2A, MAPK8IP1, PRKAR1B, NCF2, SRCIN1, SEPTIN5

Kinase: PAK1 (p21 (RAC1) activated kinase 1)
